Disease: Intellectual Developmental Disorder with Autism and Speech Delay
Species: Rattus norvegicus
Database: Rat Genome Database disease ontology annotations
Description: A neurodevelopmental disorder characterized by varying degrees of intellectual disability, autism spectrum disorder, and language deficits. Caused by heterozygous mutation in the TBR1 gene on chromosome 2q24. (OMIM)
Identifier: DOID:9004695
Synonyms: autism-related phrase speech delay; IDDAS; TBR1-RELATED CONDITION
Parent terms: is a intellectual disability; is a autistic disorder; is a Language Development Disorders
Evidence codes: ISO sequence orthology

Genes annotated directly (1):
- Tbr1 (T-box brain transcription factor 1): ISO from OMIM; ISO from ClinVar PMID:11353400
